Organism: Homo sapiens
Source: Rat Genome Database disease ontology annotations
Evidence codes: IAGP association of genotype and phenotype; IMP mutant phenotype; ISO sequence orthology

Genes annotated directly (4):
- KLRK1 (killer cell lectin like receptor K1): ISO PMID:21076062
- ABO (ABO, alpha 1-3-N-acetylgalactosaminyltransferase and alpha 1-3-galactosyltransferase): susceptibility, IAGP PMID:4375858
- BTK (Bruton tyrosine kinase): susceptibility, ISO PMID:15140955
- NFKBIA (NFKB inhibitor alpha): ameliorates, IMP PMID:10692445

Further genes annotated to more specific terms (1):
CRP

Disease: Adenoviridae Infections
Virus diseases caused by the ADENOVIRIDAE.
Identifier: DOID:9000873
Synonyms: Adenoviridae Infection; Adenovirus Infection; Adenovirus Infections
Parent terms: is a DNA Virus Infections
Child terms with annotated genes: pharyngoconjunctival fever (1)
